Gene set: Keratitis
Species: Homo sapiens
Database: Enrichr library GeDiPNet 2023
Set type: genes associated with a disease
Resource: http://gedipnet.bicnirrh.res.in/

Genes (34):
ABCA12, ALOX12B, ALOXE3, CERS3, COL7A1, CRLF1, CXCL8, DDB2, ERCC2, ERCC3, ERCC4, ERCC5, ERCC6, FGFR2, GJB2, GJB6, IKBKG, MBTPS2, NIPAL4, NLRP3, NOD2, NTRK1, PAX6, PLEC, PNPLA1,
POLH, TGM1, TLR2, TP63, WAS, WIPF1, XPA, XPC, ZEB1
